notum development (GO:0007477)
Drosophila melanogaster, FlyEnrichr library GO Biological Process GeneRIF

Set type: genes linked to the term through PubMed papers that mention both

Genes (15):
wg, Doc1, arm, Doc3, Delta, mirr, lbe, Doc2, ara, N, Stat92E, vg, Notum, salm, tup
